# GOBP_IMMUNOGLOBULIN_PRODUCTION

Organism: Mus musculus
Source: MSigDB 2026.2.Mm, GO biological process

immunoglobulin production

Members (125):
- 6030468B19Rik (RIKEN cDNA 6030468B19 gene)
- Aicda (activation-induced cytidine deaminase)
- Aplf (aprataxin and PNKP like factor)
- Atad5 (ATPase family, AAA domain containing 5)
- Batf (basic leucine zipper transcription factor, ATF-like)
- Bcl6 (B cell leukemia/lymphoma 6)
- Btk (Bruton agammaglobulinemia tyrosine kinase)
- Ccr6 (C-C motif chemokine receptor 6)
- Cd22 (CD22 antigen)
- Cd27 (CD27 antigen)
- Cd28 (CD28 antigen)
- Cd37 (CD37 antigen)
- Cd40 (CD40 antigen)
- Cd40lg (CD40 ligand)
- Cd86 (CD86 antigen)
- Cgas (cyclic GMP-AMP synthase)
- Clcf1 (cardiotrophin-like cytokine factor 1)
- Ctnnbl1 (catenin, beta like 1)
- Cyren (cell cycle regulator of NHEJ)
- Dnajb9 (DnaJ heat shock protein family (Hsp40) member B9)
- Ephb2 (Eph receptor B2)
- Ercc1 (excision repair cross-complementing rodent repair deficiency, complementation group 1)
- Exo1 (exonuclease 1)
- Exosc3 (exosome component 3)
- Exosc6 (exosome component 6)
- Ezh2 (enhancer of zeste 2 polycomb repressive complex 2 subunit)
- Fcgr2b (Fc receptor, IgG, low affinity IIb)
- Foxp1 (forkhead box P1)
- Foxp3 (forkhead box P3)
- Galnt2 (polypeptide N-acetylgalactosaminyltransferase 2)
- Gm42742
- Gpi1 (glucose-6-phosphate isomerase 1)
- Hmces (5-hydroxymethylcytosine (hmC) binding, ES cell specific)
- Hpx (hemopexin)
- Hspd1 (heat shock protein 1 (chaperonin))
- Icosl (icos ligand)
- Ifnb1 (interferon beta 1, fibroblast)
- Ifng (interferon gamma)
- Ighd (immunoglobulin heavy constant delta)
- Ighm (immunoglobulin heavy constant mu)
- Il10 (interleukin 10)
- Il13 (interleukin 13)
- Il13ra2 (interleukin 13 receptor, alpha 2)
- Il2 (interleukin 2)
- Il21 (interleukin 21)
- Il27ra (interleukin 27 receptor, alpha)
- Il33 (interleukin 33)
- Il4 (interleukin 4)
- Il4ra (interleukin 4 receptor, alpha)
- Il5 (interleukin 5)
- Il6 (interleukin 6)
- Kmt5b (lysine methyltransferase 5B)
- Kmt5c (lysine methyltransferase 5C)
- Lig4 (ligase IV, DNA, ATP-dependent)
- Lilrb4a (leukocyte immunoglobulin-like receptor, subfamily B, member 4A)
- Mad2l2 (MAD2 mitotic arrest deficient-like 2)
- Mcm3ap (minichromosome maintenance complex component 3 associated protein)
- Mir181b-1 (microRNA 181b-1)
- Mir181b-2 (microRNA 181b-2)
- Mlh1 (mutL homolog 1)
- Msh2 (mutS homolog 2)
- Msh3 (mutS homolog 3)
- Msh6 (mutS homolog 6)
- Mzb1 (marginal zone B and B1 cell-specific protein 1)
- Nbn (nibrin)
- Ncaph (non-SMC condensin I complex, subunit H)
- Ndfip1 (Nedd4 family interacting protein 1)
- Nfkbiz (nuclear factor of kappa light polypeptide gene enhancer in B cells inhibitor, zeta)
- Nhej1 (non-homologous end joining factor 1)
- Nsd2 (nuclear receptor binding SET domain protein 2)
- Nuggc (nuclear GTPase, germinal center associated)
- Parp3 (poly (ADP-ribose) polymerase family, member 3)
- Paxip1 (PAX interacting (with transcription-activation domain) protein 1)
- Pcyt1a (phosphate cytidylyltransferase 1, choline, alpha isoform)
- Phb1 (prohibitin 1)
- Phb2 (prohibitin 2)
- Pkn1 (protein kinase N1)
- Pms2 (PMS1 homolog2, mismatch repair system component)
- Polb (polymerase (DNA directed), beta)
- Polm (polymerase (DNA directed), mu)
- Polq (polymerase (DNA directed), theta)
- Prkdc (protein kinase, DNA activated, catalytic polypeptide)
- Ptprc (protein tyrosine phosphatase receptor type C)
- Rbp4 (retinol binding protein 4, plasma)
- Rev1 (REV1, DNA directed polymerase)
- Rif1 (replication timing regulatory factor 1)
- Rnf168 (ring finger protein 168)
- Rnf8 (ring finger protein 8)
- Samhd1 (SAM domain and HD domain, 1)
- Sanbr (SANT and BTB domain regulator of CSR)
- Sash3 (SAM and SH3 domain containing 3)
- Shld1 (shieldin complex subunit 1)
- Shld2 (shieldin complex subunit 2)
- Shld3 (shieldin complex subunit 3)
- Siglecg (sialic acid binding Ig-like lectin G)
- Slc15a4 (solute carrier family 15, member 4)
- Smc2 (structural maintenance of chromosomes 2)
- Smc4 (structural maintenance of chromosomes 4)
- Stat6 (signal transducer and activator of transcription 6)
- Stx4a (syntaxin 4A (placental))
- Supt6 (SPT6, histone chaperone and transcription elongation factor)
- Swap70 (SWA-70 protein)
- Tbx21 (T-box 21)
- Tcf3 (transcription factor 3)
- Tfrc (transferrin receptor)
- Tgfb1 (transforming growth factor, beta 1)
- Tlr9 (toll-like receptor 9)
- Tmbim6 (transmembrane BAX inhibitor motif containing 6)
- Tnf (tumor necrosis factor)
- Tnfaip3 (tumor necrosis factor, alpha-induced protein 3)
- Tnfrsf4 (tumor necrosis factor receptor superfamily, member 4)
- Tnfsf13 (tumor necrosis factor (ligand) superfamily, member 13)
- Tnfsf4 (tumor necrosis factor (ligand) superfamily, member 4)
- Traf2 (TNF receptor-associated factor 2)
- Traf3ip2 (TRAF3 interacting protein 2)
- Traf6 (TNF receptor-associated factor 6)
- Trex1 (three prime repair exonuclease 1)
- Trp53bp1 (transformation related protein 53 binding protein 1)
- Ung (uracil DNA glycosylase)
- Vpreb3 (V-set pre-B cell surrogate light chain 3)
- Xbp1 (X-box binding protein 1)
- Xcl1 (chemokine (C motif) ligand 1)
- Xrcc4 (X-ray repair complementing 4)
- Yy1 (YY1 transcription factor)
- Zpbp2 (zona pellucida binding protein 2)

Exact source: GO:0002377
